Organism: Homo sapiens
Source: Enrichr library Rare Diseases AutoRIF ARCHS4 Predictions
Set type: genes associated with a disease
Resource: https://amp.pharm.mssm.edu/geneshot/

Genes (200):
ACSL3, ADGRF4, AGXT2, ANHX, ARGFX, ARL4D, ATAD3C, ATP1B1, ATP5F1A, BIK, BNC1, BRDT, BSPRY, C4B, CABP7, CADM1, CASR, CCDC8, CDH16, CDH3, CDK7, CDKN1C, CFB, CHGA, CHRNA4,
CHST8, CISD1, CLCA2, CNIH2, CNNM2, COL17A1, CPEB1, CTB-25J19.1, CTSV, CYB5A, CYP4A11, DALRD3, DAZL, DCAF4L1, DCAF4L2, DDX4, DMRT1, DMRTB1, DND1, DPPA2, DPPA3, DPPA3P2, DPRX, DSC2, DSG3,
DUXA, EIF2S2P4, ELAVL4, EPB41L3, FAM151A, FAM162B, FAM222B, FAM228A, FAM241B, FBXO2, FERMT1, FGFBP1, FIBP, FOXH1, FOXR1, GALT, GCM2, GDAP1L1, GDF2, GJB2, GJB3, GJB5, GLYAT, GMFB, GPHA2,
GPR149, GPR87, GREM2, HAS3, HDGFL1, HIC2, HSPA4, ICE2P1, IGFL3, INA, INPP5J, IPMK, IRF2BPL, IRF6, ITGB6, KCNJ16, KCNJ2, KCNJ3, KHDC1L, KHDC1P1, KHDC3L, KHDRBS3, KL, KRT14, KRT17,
KRT5, KRT6A, KRT6B, KRT75, LAMA3, LAMB3, LAMC2, LCMT2, LHX5, LRAT, LRRC61, MAEL, MAFF, MAJIN, MAP6, MAP7D2, MATR3, MLN, MMP10, MRFAP1, MXRA7, NAA11, NACAD, NANOS3, NDUFA6,
NEDD4L, NEUROD2, NICOL1, NOL3, NPFF, NPM1P40, PALM3, PAX1, PC, PCBP4, PDCD2L, PDCL3, PDPN, PHF13, PLEK2, PNLIPRP3, PPARA, PPP1R1A, PRAMEF17, PRAMEF18, PRAMEF19, PRAMEF20, PRAMEF27, PRAMEF6, PRRG3,
PSORS1C2, RAB15, RAPGEF5, RARRES2, RBM46, REEP6, RIIAD1, RP11-265D19.6, RP11-325O24.5, RP11-702H23.2, RP11-88I21.1, RP4-569D19.5, RPS6KA6, RPSAP48, SDC1, SERINC2, SERPINB5, SFN, SH2D5, SHOX, SINHCAFP3, SLC17A5, SLC34A1, SLC35F3, SOX15,
SPG7, STAG2, STMN4, SVBP, SYT12, TENM2, TFCP2L1, TINAGL1, TMEM245, TMEM92, TPRX1, TRIM60, TRIM61, TUSC3, UGT2B7, VN1R87P, YBX1P2, ZBED10P, ZNF280A, ZNF285, ZNF302, ZNF534, ZNF723, ZSCAN4, ZSCAN5B

Gene list: Jansen type metaphyseal chondrodysplasia
